meiotic nuclear division (GO:0140013)
Homo sapiens, miEAA, GO Annotations indirect mature

microRNAs (1):
hsa-miR-335-5p
